Organism: Homo sapiens
Source: Enrichr library PFOCR Pathways 2023
Set type: genes read from a pathway figure of a published paper
Resource: https://pfocr.wikipathways.org/

Genes (10):
AURKA, BUB1, CCNB1, CCNB1-PS, CENPE, CENPF, CKAP5, LMNA, NDC80, NEK2

Gene set: PMC5885411 F3
Study: PMC5885411
